# cyanamide hydratase activity

Organism: Homo sapiens
Source: Gene Ontology annotations
Aspect: molecular function
Evidence codes: EXP inferred from experiment; IDA direct assay; IEA electronic annotation

Catalysis of the reaction: urea = cyanamide + H2O.

Genes annotated directly (2):
- CA1 (carbonic anhydrase 1): enables, IDA PMID:10550681; IEA
- CA2 (carbonic anhydrase 2): enables, EXP PMID:10550681; EXP PMID:11015219; IEA

Identifier: GO:0018820
Parent terms: is a hydro-lyase activity
